Organism: Homo sapiens
Source: DSigDB
Evidence: approved drug, ChEMBL activity

Targets (6):
- ATXN2 (ataxin 2): Potency 31622.8 nM
- CYP3A4 (cytochrome P450 family 3 subfamily A member 4): Potency 3981.1 nM
- KCNH2 (potassium voltage-gated channel subfamily H member 2): Potency 35481.3 nM
- NFE2L2 (NFE2 like bZIP transcription factor 2): Potency 42163.2 nM
- NR1H4 (nuclear receptor subfamily 1 group H member 4): Potency 44668.4 nM
- RXRA (retinoid X receptor alpha): Potency 22387.2 nM

Compound: Saquinavir mesylate
